Organism: Homo sapiens
Source: Harmonizome dataset HPO Gene-Disease Associations
Set type: phenotype
Association: gene-phenotype associations by mapping disease genes to disease phenotypes
Measurement: association by data aggregation

Genes (95):
A2ML1, ABCC9, ACTB, ACTG1, ALDOA, ALX3, ANKRD11, ARX, ASXL1, B3GAT3, BRAF, CHRNG, CREBBP, DOCK6, DOCK7, EFNB1, EPHX1, FGD1, FGFR2, FGFR3, FRAS1, FREM2, GDF3, GDF6, GNE,
GRIP1, HDAC8, HNF1B, HSPG2, IRX5, KAT6B, KCNJ8, KRAS, KRT85, LETM1, LHX1, LIG4, LRP2, LRP5, LRPPRC, MAN2B1, MAP2K1, MAP2K2, MED12, MEOX1, MID1, NBN, NDN, NELFA, NF1,
NIPBL, NOTCH2, NRAS, NSD1, NSD2, NSUN2, PEPD, PEX19, PHF8, POLR1C, POLR1D, PTPN11, RAB18, RAB3GAP1, RAB3GAP2, RAD21, RAF1, RIT1, SHOC2, SLC12A6, SMARCA2, SMC1A, SMC3, SNRPN, SOS1,
SPRED1, SRCAP, STAMBP, TBC1D20, TBX6, TCF12, TCOF1, TECPR2, TFAP2A, THOC6, TMCO1, TSC1, TWIST1, UBE2A, UBR1, VPS13B, WASHC5, WRN, ZC4H2, ZDHHC15

Set: congenital abnormal hair pattern
A congenital abnormality of the distribution of hair growth. (Human Phenotype Ontology, HP_0011361)
Link: http://compbio.charite.de/hpoweb/showterm?id=HP:0011361
